Organism: Drosophila melanogaster
Source: FlyBase gene groups

Members (2):
- CG34132 (uncharacterized protein)
- Tim8 (Tim8)

Gene group: Tim8-tim13 complex - cg34132 variant (TIM813-U)
Identifier: FBgg0002015
Parent terms: subgroup of Tim8-tim13 complexes (TIM813)
